GO term: L-isoleucine catabolic process
Species: Xenopus tropicalis
Database: Gene Ontology annotations
Description: The chemical reactions and pathways resulting in the breakdown of L-isoleucine.
Identifier: GO:0006550
Synonyms: isoleucine breakdown; isoleucine catabolism; isoleucine degradation
Parent terms: is a branched-chain amino acid catabolic process; is a proteinogenic amino acid catabolic process
Aspect: biological process
Evidence codes: IBA biological aspect of ancestor

Genes annotated directly (2):
- bcat2 (branched chain amino-acid transaminase 2, mitochondrial): involved in, IBA
- bcat1 (branched chain amino-acid transaminase 1, cytosolic): involved in, IBA
